SBK3 (SH3 domain binding kinase family member 3)
Homo sapiens, KEA3, mentha library

Content: binding partners from mentha

Interacting proteins (10):
- TNNT1 (troponin T1, slow skeletal type)
- EXOSC2 (exosome component 2)
- SNRNP35 (small nuclear ribonucleoprotein U11/U12 subunit 35)
- SMAD3 (SMAD family member 3)
- AIMP2 (aminoacyl tRNA synthetase complex interacting multifunctional protein 2)
- NOTO (notochord homeobox)
- DMAP1 (DNA methyltransferase 1 associated protein 1)
- FBXL19-AS1 (FBXL19 antisense RNA 1)
- MBD3L2 (methyl-CpG binding domain protein 3 like 2)
- GATAD2B (GATA zinc finger domain containing 2B)
